HOXB1 (homeobox B1)
Homo sapiens, ChEA3 tissue library, osteoblast

Content: genes co-expressed with the factor in samples of this tissue

Co-expressed genes (300):
SALL1P1 AC079325.5 AP006294.2 C10orf120 CTD-3187F8.12 CYB5AP4 GLT6D1 KRTAP19-4 NMNAT1P2 NMS OPN1MW3 OR4K6P OR56A3 OR7A10 PRSS38 RARRES2P3 RP11-112L18.1 RP11-447E20.1 RP11-53M11.5 RP11-548K12.9 SLC2AXP1 SPINT3 OR2T3 SLC4A1APP2 TAS1R2
OR2AT1P PPP1R26P4 OR4N1P PRAMEF11 RETNLB BSNDP4 IGLV4-3 VCX3A AC005033.6 UCN3 CKBP1 AC068042.1 FAM166AP5 IFNWP15 IGHV3-73 KLF3P2 KRTAP10-10 NANOGP2 NDUFB9P3 OR10H1 OR4L1 OR8A2P RP11-453O22.1 RP11-521P1.1 RP4-614C10.5
ZFYVE9P1 KIR2DL3 RP11-1348G14.7 DRD5P2 OR2Y1 RP11-536C10.14 MS4A4E CTB-52I2.3 PPP1R10P1 TRIM40 TATDN2P1 PRR23B AMDHD1 RP11-8P13.1 FFAR3 CFC1 KRTAP19-2 RP11-185O21.1 RP11-96J19.4 RP11-983G14.5 SSX8P HYAL6P RP11-56P9.10 AHCYP5 HTR1E
KIR2DL4 SLC22A7 LA16C-60G3.7 CDK5P1 RP11-192H23.4 IL9RP2 KRTAP10-1 OR51G1 SLC22A20P OR10H2 PRR20A PRR20B PRR20D PRR20E SALL4P2 UBQLN3 PRR20C MUC16 LILRA4 GH1 UNC93A MRPS36P2 OR7E41P OR8B2 RP11-560A7.1
RP11-822E23.5 LOXHD1 ACTRT1 NIFKP8 RP11-22N12.2 DYDC1 LRRK1 CNN2P3 KRTAP12-1 CST9L RP11-223J15.2 OR2Z1 OR2AT4 SLC17A3 CH17-53B9.4 CES3 HSD17B13 RNASE10 OR51C1 IGLL5 HTR3A CD300LG CD3D GFRA4 LRRTM4
SLC26A8 GPR142 KLK10 ZNF831 PGA3 OR7E25P VN2R3P TGM6 MUC22 GPX5 CTB-88F18.2 ADRA1A FUT6 EPHA10 HRG FOXN4 RP4-809F18.1 OTOP3 RP11-342M1.7 MEP1A PGBP DNAH9 USP17L11 MUC17 SGSM1
AC079355.1 SIGLEC20P DDX39AP1 PRPS1L1 RP11-69A21.2 MUC3A BP-2168N6.1 VAV1 KCNC2 TMEM266 MTND4P8 KRT18P67 MAP4K1 ACTL11P AC009474.1 NFAM1 ROCK1P1 FRMD8P1 NLRP12 SRRM4 MC2R TPSB2 CPLX2 AC009299.4 CLEC4M
RP11-62G11.1 ABC7-481722F1.1 AC004006.2 AC005626.3 AC007568.1 AC011233.2 AC068831.12 AC073143.1 AC093698.4 AC104843.4 AC130464.1 AC144838.3 AF003529.2 AF238378.7 AGGF1P7 AL133247.3 AL591704.9 AP000350.7 AP000648.6 APOBEC1 ARL2BPP7 BIRC8 BNIP3P31 C1QBPP1 CARTPT
CCT4P1 CEACAM4 CH17-118O6.4 CH17-223I5.1 CLEC6A CLRN2 CT45A2 CT45A8 CTA-150C2.20 CTB-23I7.2 CTBP2P1 CTC-360J11.6 CTC-447K7.1 CTC-499B15.1 CTD-2017D15.1 CTD-2151A2.3 CTD-2267G17.2 CTD-2343P13.1 CTD-2355J17.2 CTHRC1P1 CUL4AP1 CYCSP44 CYP2AC1P CYP4F10P DEFA4
DEFB121 EIF5P2 ELK2AP EXOGP1 FGF3 FXYD6P2 GAPDHP26 GHC-1077H7.2 MAS1LP2 GS1-164F24.1 GS1-388B5.6 GS1-466O4.2 GS1-594A7.5 GU182343.1 GU182353.1 HIGD1AP15 HINT2P1 H2BC1 H2BC2P HMGB1P15 HMGB1P32 HMGN2P21 HNRNPMP2 HOMER2P2 HSPA8P17
HSPE1P24 IGHEP1 IGHV1-24 IGHV3-20 IGHV3-36 IGHV3-71 IGHV4-61 IGHV7-27 IGHVII-44-2 IGHVII-60-1 IGHVIII-2-1 IGKV1D-16 IGKV2-19 IGKV2-38 IGKV2D-29 IGKV2OR2-2 IGKV2OR2-7 IGKV2OR2-7D IGKV2OR2-8 IGKV3-31 IGKV3D-11 IGKV3D-25 IGKV3OR2-5 IGKV5-2 IGKV6D-41
IGLJ5 IGLV3-13 IGLV3-24 IGLV3-30 IGLV3-31 IGLV7-35 JKAMPP1 KB-1247B1.1 KLK12 KRT128P KRT8P30 KRTAP10-13P KRTAP21-3 KRTAP24-1 KRTAP5-14P KSR1P1 LARP7P4 LCE1A LIPT1P1 LL0XNC01-177E8.2 LL22NC03-23C6.15 LL22NC03-48A11.14 LSM6P2 LYPLA1P1 MAGEB16
